outer dynein arm docking complex
Sus scrofa, Gene Ontology annotations

A complex which stabilizes the binding of and correctly positions the outer dynein arm complex along an A-tubule of the flagellar axoneme outer doublet microtubules.

Identifier: GO:0120228
Parent terms: is a protein-containing complex; part of axoneme
Aspect: cellular component
Evidence codes: IEA electronic annotation

Genes annotated directly (1):
- ODAD4 (outer dynein arm docking complex subunit 4): part of, IEA
